# mitotic spindle midzone assembly (GO:0051256)

Organism: Caenorhabditis elegans
Source: WormEnrichr library Coexpression Predicted GO Biological Process 2018
Set type: genes predicted for the term from their co-expression with genes already linked to it

Genes (59):
ani-1, asd-1, brc-1, bub-3, capg-1, cdk-1, cdl-1, cdt-1, ced-4, ced-9, chk-1, crn-1, cyk-4, dscc-1, dsh-2, efl-1, gfl-1, hcp-1, hcp-4, hcp-6, hel-1, hlh-2, hpl-2, hrpa-1, icp-1,
isw-1, kle-2, let-418, lin-53, lin-54, lin-65, mcm-7, mis-12, mrg-1, pbrm-1, pcn-1, pig-1, plk-1, pola-1, rfc-3, rsp-2, rsp-6, scc-1, set-1, sex-1, skp-1, snr-3, spdl-1, swsn-2.2, sys-1,
T19H12.2, tam-1, tba-1, top-2, ulp-2, unc-37, unc-59, ung-1, zen-4
